# NFX1 (nuclear transcription factor, X-box binding 1)

Organism: Homo sapiens
Source: ChEA3 tissue library, fibroblast
Content: genes co-expressed with the factor in samples of this tissue

Co-expressed genes (300):
CCDC125, FAM228B, ADAMTSL3, TMEM212, KIAA1328, B4GALNT2, ATP9B, FRK, PARP15, FAM241A, XKR9, NOPCHAP1, SULT1B1, FSIP2, KYNU, KPNA5, NCBP3, AL023806.1, REL, CYSLTR1, INTU, TMEM182, UNC80, REXO1L1P, WDPCP,
TCTN1, MIPOL1, ASTN2, MORC4, TMEM45A, CYP3A5, DPY19L2P2, HLA-DQA1, TBC1D8B, MYORG, PCDHA4, ATP10B, BLOC1S6, ASB3, KLRD1, CFLAR, FTO, GADL1, TIGD1, C4BPB, MTRFR, ODF2L, L2HGDH, CFAP69, DNM1P51,
ZNF675, SFT2D2, CFAP54, RASEF, METTL21A, MBD5, KCNB1, GOSR1, MAPT, HMGB1P45, KLHL33, C4orf36, CLN5, PGM5P2, RP11-546B8.5, ORC4, AC008132.13, EYS, ZC3H11D, RP11-192H23.4, ACOT11, ERVW-1, RP11-153M7.3, NEDD4, RP11-98J23.1,
C15orf40, FAM221A, POU2AF1, KBTBD12, HELB, POU5F1P4, HERC2P8, SCART1, ZNF445, HERC2P5, SMARCE1P1, MED9, AOC4P, ANKMY1, SLC11A1, RP3-342P20.2, ZNF471, RP11-10O17.1, TMEM14DP, DNAAF8, MAPKAPK5, RP11-308D16.2, RP11-434D12.1, SPDYE21, RP11-771F20.1,
RDH16, MYLK3, USP49, MAB21L3, STK33, AC004813.1, F2RL3, BAZ2B, TANC2, TCAF2, TOGARAM2, ORC6, AKR1B15, RP11-848G14.5, STARD8, COL27A1, AS3MT, OPHN1, LENG9, VPS13D, HTN1, TSLIG3C, SPDYE16, SZT2, TPH2,
ZNF490, RP11-9J18.1, RP11-465N4.2, HOXA5, RP11-3D23.1, RPAP2, TPST2P1, BBS5, ZNF169, AL590235.1, RP11-701I24.1, MT-ND5, CDC42EP3P1, ZNF264, AC008072.1, RALBP1, RAD51D, MS4A4E, DNAH9, RP11-193I22.2, ZSCAN30, CLK3, ZNF562, CCDC122, SAMD11P1,
WTIP, ST8SIA3, PPP1R26P1, SPRYD3, SLC2A3P4, CFAP92, HNRNPRP1, RP11-253M7.3, SMAD2, RILPL1, SFXN2, TTC7B, IGFL4, HLA-V, TBC1D32, SIGLEC8, ANKLE1, DGCR5, RPL35AP21, GK5, EPC1, SDR42E1, HSD17B13, RPS6KL1, NOS1,
FUT1, RPS6KA5, EFHC1, SPTLC3, GSG1, SLC38A9, MARCHF1, FGF13, NAIP, ANKRD36BP2, EPB41L4A, TTC34, RP11-305B6.1, FUT8, RP11-567G24.1, KIR3DX1, ALPK1, PHKG1, GLIPR1L2, COL28A1, AMDHD1, IYD, TFAP2A, CCDC144A, FBXO15,
ZNF793, ALG11, SLFN12L, RP11-307A17.2, VMP1, ZNF766, CNKSR3, FGF9, DMAC2L, MEGF11, OR7E100P, INO80C, MRO, CHD2, AC110926.4, PEAK1, RPSAP32, ADAM32, AC017081.1, AC017081.3, SERPINA10, FRYL, MCF2L2, FAM153B, SMG1,
AGO3, GNRHR2, BTF3P13, LINC02898, GSTT4, FBXL2, HERC2P9, HAPSTR1, GSTM4, PHC3, TYRO3P, FAM204CP, RP11-823P9.3, RCVRN, RP11-445J14.1, CEP95, SRGAP1, RP11-346C16.2, RP11-295B17.6, GYG2P1, CBFA2T2, CA5A, TRIM52, RNF115, ZNF519,
CYB5R4, AC009022.1, SPN, ETFB, WDFY2, AC073333.1, HTRA4, LDHAL6CP, HDAC9, RP11-550I15.1, AKAP13, NMD3P2, RP11-384C12.1, RPL21P112, MPV17L, LRCH3, ZNF587, CEACAM3, CTD-2008P7.5, SCAI, SLC7A9, MTND1P15, HNRNPA3P9, MLIP, KRT18P57,
ZNF670-ZNF695, HINFP, ARID1B, MTO1, ZNF207, RSRC2, XRCC2, SPECC1, AC074019.2, RP11-536C10.3, ZNF280D, ZNF780A, ABL2, LRRC37A2, RP11-437B10.1, RP11-101B14.1, LRRC4, SETP9, CLK4, NPM1P33, IKZF3, AIMP1P1, CCDC144BP, CTCFL, RABGAP1L
